# Prostate cancer (part 2 of 2)

Organism: Homo sapiens
Source: miEAA, KEGG mature

microRNAs, continued:
hsa-miR-4703-3p, hsa-miR-4705, hsa-miR-4706, hsa-miR-4708-5p, hsa-miR-4709-3p, hsa-miR-4709-5p, hsa-miR-4710, hsa-miR-4711-3p, hsa-miR-4713-5p, hsa-miR-4715-3p, hsa-miR-4715-5p, hsa-miR-4716-3p, hsa-miR-4717-3p, hsa-miR-4717-5p, hsa-miR-4718, hsa-miR-4719, hsa-miR-4720-3p, hsa-miR-4720-5p, hsa-miR-4721, hsa-miR-4722-3p, hsa-miR-4722-5p, hsa-miR-4723-3p, hsa-miR-4723-5p, hsa-miR-4724-5p, hsa-miR-4725-3p,
hsa-miR-4725-5p, hsa-miR-4726-5p, hsa-miR-4727-5p, hsa-miR-4728-5p, hsa-miR-4729, hsa-miR-4731-3p, hsa-miR-4731-5p, hsa-miR-4732-3p, hsa-miR-4732-5p, hsa-miR-4733-5p, hsa-miR-4734, hsa-miR-4735-3p, hsa-miR-4735-5p, hsa-miR-4736, hsa-miR-4739, hsa-miR-4741, hsa-miR-4742-3p, hsa-miR-4742-5p, hsa-miR-4743-3p, hsa-miR-4745-5p, hsa-miR-4746-3p, hsa-miR-4747-5p, hsa-miR-4748, hsa-miR-4749-5p, hsa-miR-4753-3p,
hsa-miR-4753-5p, hsa-miR-4755-3p, hsa-miR-4755-5p, hsa-miR-4756-3p, hsa-miR-4756-5p, hsa-miR-4757-3p, hsa-miR-4758-3p, hsa-miR-4758-5p, hsa-miR-4759, hsa-miR-4760-3p, hsa-miR-4760-5p, hsa-miR-4761-3p, hsa-miR-4763-3p, hsa-miR-4765, hsa-miR-4768-3p, hsa-miR-4768-5p, hsa-miR-4769-5p, hsa-miR-4770, hsa-miR-4772-3p, hsa-miR-4772-5p, hsa-miR-4773, hsa-miR-4774-5p, hsa-miR-4776-3p, hsa-miR-4778-3p, hsa-miR-4778-5p,
hsa-miR-4779, hsa-miR-4781-3p, hsa-miR-4782-5p, hsa-miR-4784, hsa-miR-4786-5p, hsa-miR-4789-3p, hsa-miR-4789-5p, hsa-miR-4790-3p, hsa-miR-4790-5p, hsa-miR-4791, hsa-miR-4793-3p, hsa-miR-4793-5p, hsa-miR-4795-5p, hsa-miR-4796-3p, hsa-miR-4797-3p, hsa-miR-4797-5p, hsa-miR-4799-3p, hsa-miR-4799-5p, hsa-miR-4800-5p, hsa-miR-4801, hsa-miR-4803, hsa-miR-4804-3p, hsa-miR-483-3p, hsa-miR-483-5p, hsa-miR-484,
hsa-miR-485-3p, hsa-miR-485-5p, hsa-miR-486-3p, hsa-miR-486-5p, hsa-miR-487a-3p, hsa-miR-487b-3p, hsa-miR-488-3p, hsa-miR-488-5p, hsa-miR-490-3p, hsa-miR-490-5p, hsa-miR-491-3p, hsa-miR-491-5p, hsa-miR-492, hsa-miR-493-5p, hsa-miR-494-3p, hsa-miR-494-5p, hsa-miR-495-3p, hsa-miR-496, hsa-miR-497-3p, hsa-miR-497-5p, hsa-miR-498-5p, hsa-miR-4999-5p, hsa-miR-499a-3p, hsa-miR-499a-5p, hsa-miR-499b-3p,
hsa-miR-499b-5p, hsa-miR-5000-3p, hsa-miR-5000-5p, hsa-miR-5001-3p, hsa-miR-5001-5p, hsa-miR-5003-5p, hsa-miR-5006-3p, hsa-miR-5006-5p, hsa-miR-5007-5p, hsa-miR-5008-5p, hsa-miR-5009-3p, hsa-miR-500a-3p, hsa-miR-500b-5p, hsa-miR-501-5p, hsa-miR-5010-3p, hsa-miR-5010-5p, hsa-miR-5011-5p, hsa-miR-502-5p, hsa-miR-503-5p, hsa-miR-504-3p, hsa-miR-504-5p, hsa-miR-505-3p, hsa-miR-505-5p, hsa-miR-506-3p, hsa-miR-506-5p,
hsa-miR-508-3p, hsa-miR-508-5p, hsa-miR-5087, hsa-miR-5088-3p, hsa-miR-5088-5p, hsa-miR-5089-3p, hsa-miR-5089-5p, hsa-miR-509-3-5p, hsa-miR-509-5p, hsa-miR-5090, hsa-miR-5093, hsa-miR-510-5p, hsa-miR-511-3p, hsa-miR-512-3p, hsa-miR-512-5p, hsa-miR-513a-3p, hsa-miR-513a-5p, hsa-miR-513b-3p, hsa-miR-513b-5p, hsa-miR-513c-3p, hsa-miR-514a-3p, hsa-miR-514a-5p, hsa-miR-514b-3p, hsa-miR-515-3p, hsa-miR-516b-5p,
hsa-miR-517-5p, hsa-miR-5186, hsa-miR-5187-3p, hsa-miR-5189-5p, hsa-miR-518c-3p, hsa-miR-518c-5p, hsa-miR-518d-5p, hsa-miR-518e-5p, hsa-miR-518f-5p, hsa-miR-5190, hsa-miR-5191, hsa-miR-5192, hsa-miR-5193, hsa-miR-5194, hsa-miR-5195-5p, hsa-miR-5196-3p, hsa-miR-5196-5p, hsa-miR-5197-3p, hsa-miR-5197-5p, hsa-miR-519a-3p, hsa-miR-519a-5p, hsa-miR-519b-3p, hsa-miR-519b-5p, hsa-miR-519c-3p, hsa-miR-519c-5p,
hsa-miR-519d-3p, hsa-miR-519d-5p, hsa-miR-519e-3p, hsa-miR-520a-3p, hsa-miR-520a-5p, hsa-miR-520b-3p, hsa-miR-520c-3p, hsa-miR-520c-5p, hsa-miR-520d-3p, hsa-miR-520d-5p, hsa-miR-520e-3p, hsa-miR-520f-3p, hsa-miR-520f-5p, hsa-miR-520g-3p, hsa-miR-520g-5p, hsa-miR-520h, hsa-miR-522-3p, hsa-miR-522-5p, hsa-miR-523-5p, hsa-miR-524-5p, hsa-miR-525-5p, hsa-miR-526a-5p, hsa-miR-526b-3p, hsa-miR-526b-5p, hsa-miR-532-3p,
hsa-miR-539-3p, hsa-miR-539-5p, hsa-miR-541-3p, hsa-miR-541-5p, hsa-miR-542-3p, hsa-miR-542-5p, hsa-miR-543, hsa-miR-544a, hsa-miR-544b, hsa-miR-545-3p, hsa-miR-548a-5p, hsa-miR-548ab, hsa-miR-548ac, hsa-miR-548ad-5p, hsa-miR-548ae-3p, hsa-miR-548ae-5p, hsa-miR-548ag, hsa-miR-548ah-3p, hsa-miR-548ah-5p, hsa-miR-548ai, hsa-miR-548aj-3p, hsa-miR-548ak, hsa-miR-548am-3p, hsa-miR-548am-5p, hsa-miR-548an,
hsa-miR-548ap-5p, hsa-miR-548aq-3p, hsa-miR-548aq-5p, hsa-miR-548ar-5p, hsa-miR-548as-3p, hsa-miR-548as-5p, hsa-miR-548at-5p, hsa-miR-548au-3p, hsa-miR-548au-5p, hsa-miR-548av-3p, hsa-miR-548av-5p, hsa-miR-548ay-5p, hsa-miR-548az-5p, hsa-miR-548b-3p, hsa-miR-548b-5p, hsa-miR-548ba, hsa-miR-548bb-3p, hsa-miR-548bb-5p, hsa-miR-548c-3p, hsa-miR-548c-5p, hsa-miR-548d-3p, hsa-miR-548d-5p, hsa-miR-548e-3p, hsa-miR-548e-5p, hsa-miR-548g-3p,
hsa-miR-548h-3p, hsa-miR-548h-5p, hsa-miR-548i, hsa-miR-548j-3p, hsa-miR-548j-5p, hsa-miR-548k, hsa-miR-548l, hsa-miR-548m, hsa-miR-548n, hsa-miR-548o-5p, hsa-miR-548q, hsa-miR-548s, hsa-miR-548t-5p, hsa-miR-548u, hsa-miR-548v, hsa-miR-548w, hsa-miR-548x-3p, hsa-miR-548y, hsa-miR-548z, hsa-miR-550a-3p, hsa-miR-551b-5p, hsa-miR-552-3p, hsa-miR-552-5p, hsa-miR-555, hsa-miR-556-3p,
hsa-miR-556-5p, hsa-miR-5571-5p, hsa-miR-5572, hsa-miR-5579-3p, hsa-miR-558, hsa-miR-5580-3p, hsa-miR-5581-3p, hsa-miR-5581-5p, hsa-miR-5582-3p, hsa-miR-5582-5p, hsa-miR-5583-3p, hsa-miR-5584-5p, hsa-miR-5585-3p, hsa-miR-5586-3p, hsa-miR-5587-3p, hsa-miR-5587-5p, hsa-miR-5588-5p, hsa-miR-5589-5p, hsa-miR-559, hsa-miR-5590-3p, hsa-miR-5590-5p, hsa-miR-5591-3p, hsa-miR-5591-5p, hsa-miR-561-3p, hsa-miR-561-5p,
hsa-miR-562, hsa-miR-563, hsa-miR-564, hsa-miR-567, hsa-miR-5680, hsa-miR-5681a, hsa-miR-5681b, hsa-miR-5682, hsa-miR-5683, hsa-miR-5685, hsa-miR-5688, hsa-miR-5689, hsa-miR-569, hsa-miR-5692b, hsa-miR-5692c, hsa-miR-5693, hsa-miR-5694, hsa-miR-5696, hsa-miR-5697, hsa-miR-5698, hsa-miR-5699-5p, hsa-miR-570-3p, hsa-miR-570-5p, hsa-miR-5701, hsa-miR-5702,
hsa-miR-5703, hsa-miR-5706, hsa-miR-571, hsa-miR-572, hsa-miR-573, hsa-miR-574-3p, hsa-miR-574-5p, hsa-miR-576-3p, hsa-miR-576-5p, hsa-miR-577, hsa-miR-578, hsa-miR-5787, hsa-miR-579-3p, hsa-miR-581, hsa-miR-582-5p, hsa-miR-583, hsa-miR-584-5p, hsa-miR-585-3p, hsa-miR-588, hsa-miR-589-3p, hsa-miR-590-3p, hsa-miR-590-5p, hsa-miR-591, hsa-miR-592, hsa-miR-593-3p,
hsa-miR-593-5p, hsa-miR-595, hsa-miR-597-5p, hsa-miR-599, hsa-miR-600, hsa-miR-601, hsa-miR-603, hsa-miR-605-5p, hsa-miR-6069, hsa-miR-607, hsa-miR-6072, hsa-miR-6074, hsa-miR-6077, hsa-miR-6079, hsa-miR-608, hsa-miR-6081, hsa-miR-6083, hsa-miR-6084, hsa-miR-6085, hsa-miR-6086, hsa-miR-6088, hsa-miR-6089, hsa-miR-6090, hsa-miR-610, hsa-miR-612,
hsa-miR-6124, hsa-miR-6125, hsa-miR-6126, hsa-miR-6127, hsa-miR-6129, hsa-miR-613, hsa-miR-6130, hsa-miR-6132, hsa-miR-6133, hsa-miR-6134, hsa-miR-615-3p, hsa-miR-615-5p, hsa-miR-616-5p, hsa-miR-6165, hsa-miR-618, hsa-miR-619-3p, hsa-miR-619-5p, hsa-miR-620, hsa-miR-622, hsa-miR-623, hsa-miR-624-3p, hsa-miR-624-5p, hsa-miR-625-3p, hsa-miR-625-5p, hsa-miR-626,
hsa-miR-628-3p, hsa-miR-628-5p, hsa-miR-629-3p, hsa-miR-629-5p, hsa-miR-630, hsa-miR-632, hsa-miR-634, hsa-miR-635, hsa-miR-637, hsa-miR-638, hsa-miR-639, hsa-miR-641, hsa-miR-642a-3p, hsa-miR-642a-5p, hsa-miR-642b-3p, hsa-miR-642b-5p, hsa-miR-644a, hsa-miR-645, hsa-miR-646, hsa-miR-6499-3p, hsa-miR-650, hsa-miR-6500-3p, hsa-miR-6500-5p, hsa-miR-6501-3p, hsa-miR-6502-3p,
hsa-miR-6503-3p, hsa-miR-6503-5p, hsa-miR-6504-3p, hsa-miR-6505-5p, hsa-miR-6506-5p, hsa-miR-6507-3p, hsa-miR-6507-5p, hsa-miR-6508-3p, hsa-miR-6508-5p, hsa-miR-651-3p, hsa-miR-651-5p, hsa-miR-6510-5p, hsa-miR-6511a-5p, hsa-miR-6512-3p, hsa-miR-6512-5p, hsa-miR-6513-5p, hsa-miR-6514-3p, hsa-miR-6515-3p, hsa-miR-6515-5p, hsa-miR-6516-3p, hsa-miR-6516-5p, hsa-miR-652-3p, hsa-miR-652-5p, hsa-miR-653-3p, hsa-miR-654-3p,
hsa-miR-654-5p, hsa-miR-655-3p, hsa-miR-655-5p, hsa-miR-656-3p, hsa-miR-657, hsa-miR-658, hsa-miR-659-5p, hsa-miR-660-3p, hsa-miR-660-5p, hsa-miR-661, hsa-miR-663a, hsa-miR-664a-3p, hsa-miR-664b-3p, hsa-miR-664b-5p, hsa-miR-665, hsa-miR-668-3p, hsa-miR-670-3p, hsa-miR-671-5p, hsa-miR-6715a-3p, hsa-miR-6715b-5p, hsa-miR-6716-5p, hsa-miR-6720-5p, hsa-miR-6721-5p, hsa-miR-6722-3p, hsa-miR-6726-5p,
hsa-miR-6727-3p, hsa-miR-6727-5p, hsa-miR-6728-3p, hsa-miR-6728-5p, hsa-miR-6729-3p, hsa-miR-6729-5p, hsa-miR-6730-3p, hsa-miR-6730-5p, hsa-miR-6731-5p, hsa-miR-6732-5p, hsa-miR-6733-5p, hsa-miR-6734-3p, hsa-miR-6734-5p, hsa-miR-6735-3p, hsa-miR-6735-5p, hsa-miR-6736-3p, hsa-miR-6737-5p, hsa-miR-6738-3p, hsa-miR-6738-5p, hsa-miR-6739-3p, hsa-miR-6739-5p, hsa-miR-6740-5p, hsa-miR-6741-3p, hsa-miR-6742-3p, hsa-miR-6743-5p,
hsa-miR-6745, hsa-miR-6746-5p, hsa-miR-6747-3p, hsa-miR-6747-5p, hsa-miR-6748-3p, hsa-miR-6749-3p, hsa-miR-6749-5p, hsa-miR-675-3p, hsa-miR-675-5p, hsa-miR-6751-5p, hsa-miR-6752-3p, hsa-miR-6752-5p, hsa-miR-6753-3p, hsa-miR-6753-5p, hsa-miR-6754-5p, hsa-miR-6755-3p, hsa-miR-6755-5p, hsa-miR-6756-3p, hsa-miR-6756-5p, hsa-miR-6757-3p, hsa-miR-6757-5p, hsa-miR-6758-3p, hsa-miR-6758-5p, hsa-miR-6759-5p, hsa-miR-676-5p,
hsa-miR-6760-5p, hsa-miR-6761-5p, hsa-miR-6762-3p, hsa-miR-6763-5p, hsa-miR-6764-3p, hsa-miR-6765-3p, hsa-miR-6765-5p, hsa-miR-6766-5p, hsa-miR-6768-3p, hsa-miR-6768-5p, hsa-miR-6769a-5p, hsa-miR-6769b-3p, hsa-miR-6769b-5p, hsa-miR-6770-3p, hsa-miR-6770-5p, hsa-miR-6771-3p, hsa-miR-6771-5p, hsa-miR-6773-3p, hsa-miR-6774-5p, hsa-miR-6775-3p, hsa-miR-6775-5p, hsa-miR-6777-3p, hsa-miR-6778-3p, hsa-miR-6778-5p, hsa-miR-6779-3p,
hsa-miR-6779-5p, hsa-miR-6780a-3p, hsa-miR-6780a-5p, hsa-miR-6780b-5p, hsa-miR-6781-3p, hsa-miR-6783-3p, hsa-miR-6783-5p, hsa-miR-6785-5p, hsa-miR-6786-3p, hsa-miR-6786-5p, hsa-miR-6787-3p, hsa-miR-6787-5p, hsa-miR-6788-5p, hsa-miR-6789-3p, hsa-miR-6789-5p, hsa-miR-6790-5p, hsa-miR-6791-3p, hsa-miR-6791-5p, hsa-miR-6792-3p, hsa-miR-6793-3p, hsa-miR-6794-3p, hsa-miR-6794-5p, hsa-miR-6795-5p, hsa-miR-6796-5p, hsa-miR-6797-5p,
hsa-miR-6798-3p, hsa-miR-6798-5p, hsa-miR-6799-3p, hsa-miR-6799-5p, hsa-miR-6800-5p, hsa-miR-6801-5p, hsa-miR-6802-5p, hsa-miR-6803-3p, hsa-miR-6803-5p, hsa-miR-6804-3p, hsa-miR-6804-5p, hsa-miR-6805-5p, hsa-miR-6807-3p, hsa-miR-6807-5p, hsa-miR-6808-3p, hsa-miR-6808-5p, hsa-miR-6809-3p, hsa-miR-6810-5p, hsa-miR-6811-3p, hsa-miR-6812-5p, hsa-miR-6813-5p, hsa-miR-6814-5p, hsa-miR-6815-5p, hsa-miR-6816-5p, hsa-miR-6817-3p,
hsa-miR-6818-5p, hsa-miR-6819-3p, hsa-miR-6819-5p, hsa-miR-6824-3p, hsa-miR-6824-5p, hsa-miR-6825-5p, hsa-miR-6826-3p, hsa-miR-6826-5p, hsa-miR-6827-5p, hsa-miR-6828-3p, hsa-miR-6829-3p, hsa-miR-6829-5p, hsa-miR-6830-5p, hsa-miR-6831-5p, hsa-miR-6832-3p, hsa-miR-6832-5p, hsa-miR-6833-3p, hsa-miR-6833-5p, hsa-miR-6834-5p, hsa-miR-6835-3p, hsa-miR-6835-5p, hsa-miR-6836-3p, hsa-miR-6836-5p, hsa-miR-6837-5p, hsa-miR-6838-5p,
hsa-miR-6840-3p, hsa-miR-6841-5p, hsa-miR-6842-3p, hsa-miR-6842-5p, hsa-miR-6843-3p, hsa-miR-6844, hsa-miR-6845-3p, hsa-miR-6846-3p, hsa-miR-6846-5p, hsa-miR-6847-3p, hsa-miR-6847-5p, hsa-miR-6848-3p, hsa-miR-6848-5p, hsa-miR-6849-3p, hsa-miR-6851-5p, hsa-miR-6852-3p, hsa-miR-6852-5p, hsa-miR-6853-5p, hsa-miR-6854-5p, hsa-miR-6855-5p, hsa-miR-6856-3p, hsa-miR-6856-5p, hsa-miR-6857-5p, hsa-miR-6858-5p, hsa-miR-6859-3p,
hsa-miR-6859-5p, hsa-miR-6860, hsa-miR-6861-3p, hsa-miR-6862-5p, hsa-miR-6864-3p, hsa-miR-6864-5p, hsa-miR-6865-3p, hsa-miR-6865-5p, hsa-miR-6866-3p, hsa-miR-6866-5p, hsa-miR-6867-3p, hsa-miR-6867-5p, hsa-miR-6868-3p, hsa-miR-6868-5p, hsa-miR-6869-5p, hsa-miR-6870-5p, hsa-miR-6871-3p, hsa-miR-6871-5p, hsa-miR-6872-3p, hsa-miR-6873-3p, hsa-miR-6873-5p, hsa-miR-6874-5p, hsa-miR-6875-5p, hsa-miR-6876-3p, hsa-miR-6877-3p,
hsa-miR-6878-5p, hsa-miR-6879-3p, hsa-miR-6879-5p, hsa-miR-6880-5p, hsa-miR-6881-3p, hsa-miR-6882-3p, hsa-miR-6882-5p, hsa-miR-6883-3p, hsa-miR-6883-5p, hsa-miR-6884-3p, hsa-miR-6884-5p, hsa-miR-6885-3p, hsa-miR-6885-5p, hsa-miR-6886-3p, hsa-miR-6887-3p, hsa-miR-6887-5p, hsa-miR-6888-5p, hsa-miR-6890-3p, hsa-miR-6891-3p, hsa-miR-6891-5p, hsa-miR-6893-3p, hsa-miR-6893-5p, hsa-miR-6894-5p, hsa-miR-6895-5p, hsa-miR-7-1-3p,
hsa-miR-7-2-3p, hsa-miR-7-5p, hsa-miR-708-3p, hsa-miR-708-5p, hsa-miR-7106-5p, hsa-miR-7107-3p, hsa-miR-7107-5p, hsa-miR-7108-5p, hsa-miR-7109-3p, hsa-miR-7109-5p, hsa-miR-7110-3p, hsa-miR-7110-5p, hsa-miR-7111-3p, hsa-miR-7111-5p, hsa-miR-7112-3p, hsa-miR-7113-3p, hsa-miR-7113-5p, hsa-miR-7114-5p, hsa-miR-7150, hsa-miR-7151-3p, hsa-miR-7151-5p, hsa-miR-7154-3p, hsa-miR-7154-5p, hsa-miR-7155-3p, hsa-miR-7155-5p,
hsa-miR-7156-5p, hsa-miR-7157-5p, hsa-miR-7158-3p, hsa-miR-7159-5p, hsa-miR-7160-5p, hsa-miR-7161-3p, hsa-miR-7161-5p, hsa-miR-7162-3p, hsa-miR-718, hsa-miR-744-3p, hsa-miR-744-5p, hsa-miR-7515, hsa-miR-758-3p, hsa-miR-758-5p, hsa-miR-760, hsa-miR-761, hsa-miR-762, hsa-miR-765, hsa-miR-766-3p, hsa-miR-766-5p, hsa-miR-767-3p, hsa-miR-767-5p, hsa-miR-769-3p, hsa-miR-769-5p, hsa-miR-7703,
hsa-miR-7704, hsa-miR-7705, hsa-miR-7706, hsa-miR-7843-3p, hsa-miR-7843-5p, hsa-miR-7845-5p, hsa-miR-7847-3p, hsa-miR-7849-3p, hsa-miR-7850-5p, hsa-miR-7851-3p, hsa-miR-7852-3p, hsa-miR-7853-5p, hsa-miR-7854-3p, hsa-miR-7855-5p, hsa-miR-7856-5p, hsa-miR-7973, hsa-miR-7974, hsa-miR-7976, hsa-miR-7977, hsa-miR-7978, hsa-miR-802, hsa-miR-8054, hsa-miR-8055, hsa-miR-8056, hsa-miR-8060,
hsa-miR-8061, hsa-miR-8062, hsa-miR-8063, hsa-miR-8064, hsa-miR-8065, hsa-miR-8066, hsa-miR-8067, hsa-miR-8068, hsa-miR-8069, hsa-miR-8071, hsa-miR-8073, hsa-miR-8075, hsa-miR-8077, hsa-miR-8078, hsa-miR-8079, hsa-miR-8080, hsa-miR-8082, hsa-miR-8083, hsa-miR-8085, hsa-miR-8087, hsa-miR-8089, hsa-miR-8485, hsa-miR-873-3p, hsa-miR-873-5p, hsa-miR-874-3p,
hsa-miR-875-3p, hsa-miR-875-5p, hsa-miR-876-3p, hsa-miR-877-3p, hsa-miR-877-5p, hsa-miR-885-3p, hsa-miR-885-5p, hsa-miR-887-3p, hsa-miR-887-5p, hsa-miR-888-3p, hsa-miR-889-3p, hsa-miR-889-5p, hsa-miR-891a-3p, hsa-miR-891a-5p, hsa-miR-891b, hsa-miR-892a, hsa-miR-892b, hsa-miR-892c-3p, hsa-miR-892c-5p, hsa-miR-9-3p, hsa-miR-9-5p, hsa-miR-920, hsa-miR-922, hsa-miR-924, hsa-miR-92a-1-5p,
hsa-miR-92a-2-5p, hsa-miR-92a-3p, hsa-miR-92b-3p, hsa-miR-92b-5p, hsa-miR-93-3p, hsa-miR-93-5p, hsa-miR-935, hsa-miR-936, hsa-miR-937-5p, hsa-miR-938, hsa-miR-939-3p, hsa-miR-939-5p, hsa-miR-940, hsa-miR-941, hsa-miR-942-3p, hsa-miR-942-5p, hsa-miR-944, hsa-miR-95-3p, hsa-miR-95-5p, hsa-miR-9500, hsa-miR-96-3p, hsa-miR-96-5p, hsa-miR-98-3p, hsa-miR-98-5p, hsa-miR-99a-5p,
hsa-miR-99b-3p, hsa-miR-99b-5p
